Set: increased interleukin-17 secretion
Species: Mus musculus (genes given as human orthologs)
Database: Harmonizome dataset MPO Gene-Phenotype Associations
Description: increase in the production or release of a proinflammatory cytokine produced primarily by T-cells or their precursors (Mammalian Phenotype Ontology, MP_0008681)
Link: http://www.informatics.jax.org/searches/Phat.cgi?id=MP:0008681
Set type: phenotype
Association: gene-phenotype associations from phenotyping studies of knockout mice
Measurement: association by various assays depending on phenotype

Genes (28):
- BHLHE41 (basic helix-loop-helix family member e41)
- CLEC4D (C-type lectin domain family 4 member D)
- CLEC6A (C-type lectin domain containing 6A)
- CTLA4 (cytotoxic T-lymphocyte associated protein 4)
- FLG (filaggrin)
- GPR15 (G protein-coupled receptor 15)
- HAVCR1 (hepatitis A virus cellular receptor 1)
- IFNG (interferon gamma)
- IL10RB (interleukin 10 receptor subunit beta)
- IL17RA (interleukin 17 receptor A)
- IL17RC (interleukin 17 receptor C)
- IL1RN (interleukin 1 receptor antagonist)
- IL22 (interleukin 22)
- MEFV (MEFV innate immunity regulator, pyrin)
- MMP1 (matrix metallopeptidase 1)
- NCKAP1L (NCK associated protein 1 like)
- NFIL3 (nuclear factor, interleukin 3 regulated)
- NLRP3 (NLR family pyrin domain containing 3)
- PLCD1 (phospholipase C delta 1)
- RNF128 (ring finger protein 128)
- TBX21 (T-box transcription factor 21)
- THBS1 (thrombospondin 1)
- TIMD4 (T cell immunoglobulin and mucin domain containing 4)
- TIPE2 (TNF alpha induced protein 8 like 2)
- TNFSF13 (TNF superfamily member 13)
- TSC22D3 (TSC22 domain family member 3)
- VTCN1 (V-set domain containing T cell activation inhibitor 1)
- ZAP70 (zeta chain of T cell receptor associated protein kinase 70)
